Organism: Caenorhabditis elegans
Source: WormBase development annotations

Genes expressed at this stage: WBPaper00040986 (56):
alr-1, ama-1, attf-4, C25D7.10, C50F7.5, cdc-5L, ceh-16, ceh-21, ceh-41, ceh-43, ceh-6, cep-1, cnd-1, dhhc-10, die-1, dsl-1, egl-27, egl-5, elt-1, elt-6, eor-1, F21D5.9, fkh-4, gadr-1, ges-1,
glp-1, lin-26, lin-39, lsy-27, mab-5, madf-10, mnm-2, moe-3, myrf-2, nfyb-1, nhr-171, nhr-23, nhr-25, nhr-49, nhr-68, nhr-69, pal-1, pgp-3, pha-4, R144.3, rad-54.L2, rbm-26, saeg-2, sdz-28, sup-37,
swsn-7, tbx-8, tps-2, ttx-3, unc-130, zip-8

Life stage: 471 min post first-cleavage Ce
The time period encompassing the 471st minute post first cleavage at 20 Centigrade with respect to Sulston's lineage tree.
Identifier: WBls:0000582
Parent terms: is a occurrent; is a C. elegans life stage occurring during 2-fold embryo; part of 2-fold embryo Ce
